Organism: Aspergillus nidulans FGSC A4
Source: Gene Ontology annotations
Aspect: molecular function
Further genes annotated only to more specific terms: 414
Evidence codes: IPI physical interaction

Genes annotated directly (17):
- ANIA_05529 (serine/threonine protein kinase CBK1): enables, IPI with AspGD:ASPL0000055325 PMID:18832040
- ANIA_06866 (chorismate mutase ARO7): enables, IPI with ANIA_06866 PMID:10428795
- ANIA_10200 (rRNA-binding ribosome biosynthesis protein RPF2): enables, IPI with AspGD:ASPL0000010989 PMID:25855814
- apyA: enables, IPI with UniProtKB:Q5BDP1 PMID:15255903
- areA (nitrogen-responsive transcriptional regulator areA): enables, IPI with UniProtKB:Q5AU62 PMID:15537757
- creB (protein creB): enables, IPI with UniProtKB:Q9P4R5 PMID:11918805
- creC: enables, IPI with creB PMID:11918805
- creD: enables, IPI with UniProtKB:Q5BDP1 PMID:15255903
- csnE (protein csnE): enables, IPI with UniProtKB:Q5BB47 PMID:17470786
- csnF: enables, IPI with csnE PMID:17470786
- hulA: enables, IPI with UniProtKB:Q6SCL4 PMID:15255903; IPI with UniProtKB:Q6SIF1 PMID:15255903
- mpkB (mitogen-activated serine/threonine-protein kinase mpkB): enables, IPI with UniProtKB:P32917 PMID:23953117
- nmrA: enables, IPI with areA PMID:10471703; IPI with areA PMID:15537757
- nudE: enables, IPI with nudF PMID:10931877
- nudF (dynein regulator nudF): enables, IPI with UniProtKB:O74689 PMID:10931877
- velB (protein velB): enables, IPI with vosA PMID:24391470
- vosA (protein vosA): enables, IPI with velB PMID:24391470

GO term: protein binding
Binding to a protein.
Identifier: GO:0005515
Synonyms: protein amino acid binding
Parent terms: is a binding
Child terms with annotated genes: SNARE binding (13); G-protein alpha-subunit binding (2); signaling receptor binding (3); calmodulin binding (4); cytoskeletal protein binding (100); transcription factor binding (13); enzyme binding (95); protein domain specific binding (4); clathrin binding (9); cyclin binding (3); heat shock protein binding (20); translation initiation factor binding (11); G-protein beta-subunit binding (1); ubiquitin-like protein binding (31); histone binding (24); identical protein binding (37); phosphatidylinositol 3-kinase binding (1); dynein light chain binding (1); dynein heavy chain binding (2); dynein intermediate chain binding (3); protein dimerization activity (58); protein kinase A binding (1); protein-folding chaperone binding (25); phosphoprotein binding (2); misfolded protein binding (4); dynein light intermediate chain binding (2); importin-alpha family protein binding (1); translation elongation factor binding (2); proline-rich region binding (1); cullin family protein binding (4); modification-dependent protein binding (9); splicing factor binding (2)
